Organism: Homo sapiens
Source: Enrichr library DisGeNET
Set type: genes associated with a disease
Resource: https://www.disgenet.org

Genes (26):
ABCA4 AIPL1 BEST1 CERKL CLRN1 EYS FSCN2 GGCX HLA-A IDH3B IFT172 NMNAT1 PCARE PDE6A PDE6G PRCD PRPH2 RGR ROM1 RPE65 RPGRIP1 SNRNP200 TOPORS TTC8 USH2A
ZNF513

Set: Attenuation of retinal blood vessels
